Oligomenorrhea
Rattus norvegicus, Rat Genome Database disease ontology annotations

Abnormally infrequent menstruation.

Identifier: DOID:9000734
Synonyms: Oligomenorrheas
Parent terms: is a Menstruation Disturbances
Evidence codes: ISO sequence orthology

Genes annotated directly (2):
- Cyp17a1 (cytochrome P450, family 17, subfamily a, polypeptide 1): ISO from CTD PMID:18645707
- Rps6ka3 (ribosomal protein S6 kinase A3): ISO from ClinVar PMID:25741868
